microRNA: hsa-miR-499b-5p
Species: Homo sapiens
Database: DIANA-TarBase v9

Targets supported by HITS-CLIP (14):
ARHGEF10L, CADM4, FSCN1, GRIA2, H1-4, MAP1B, MORC3, NDUFA1, PBX1, PRRC2B, SOX11, SRSF10, TLE4, ZNF107
